microRNA set: CISD3
Species: Homo sapiens
Database: miEAA, NPInter mature

microRNAs (12):
- hsa-miR-134-5p
- hsa-miR-188-3p
- hsa-miR-302a-3p
- hsa-miR-302b-3p
- hsa-miR-3118
- hsa-miR-330-3p
- hsa-miR-362-5p
- hsa-miR-372-3p
- hsa-miR-373-3p
- hsa-miR-520e-3p
- hsa-miR-6866-3p
- hsa-miR-874-3p
